# WP2034 Leptin signaling pathway

Organism: Homo sapiens
Source: miEAA, miRWalk Pathways mature

microRNAs (181):
hsa-miR-548d-3p, hsa-miR-130b-5p, hsa-miR-142-3p, hsa-miR-484, hsa-miR-34b-5p, hsa-miR-451a, hsa-miR-1914-3p, hsa-miR-98-5p, hsa-miR-153-3p, hsa-miR-302b-3p, hsa-miR-421, hsa-miR-224-5p, hsa-miR-491-5p, hsa-miR-18a-3p, hsa-miR-18a-5p, hsa-miR-200b-3p, hsa-miR-185-5p, hsa-miR-320b, hsa-miR-15b-5p, hsa-miR-330-3p, hsa-miR-19a-3p, hsa-miR-200a-3p, hsa-miR-182-3p, hsa-miR-423-3p, hsa-miR-374b-5p,
hsa-miR-20a-5p, hsa-miR-30e-5p, hsa-miR-324-5p, hsa-miR-96-5p, hsa-miR-199a-5p, hsa-miR-215-5p, hsa-miR-23a-3p, hsa-miR-126-3p, hsa-miR-608, hsa-miR-9-5p, hsa-let-7g-5p, hsa-miR-376a-3p, hsa-miR-200c-3p, hsa-miR-19b-1-5p, hsa-miR-324-3p, hsa-miR-218-5p, hsa-miR-489-3p, hsa-miR-766-3p, hsa-miR-125b-5p, hsa-miR-195-5p, hsa-miR-182-5p, hsa-miR-210-3p, hsa-miR-425-5p, hsa-miR-16-5p, hsa-miR-302d-3p,
hsa-miR-93-5p, hsa-miR-19b-3p, hsa-miR-362-3p, hsa-miR-214-3p, hsa-miR-181a-5p, hsa-miR-106b-5p, hsa-miR-135a-5p, hsa-miR-615-3p, hsa-miR-130b-3p, hsa-miR-101-3p, hsa-let-7d-5p, hsa-miR-22-3p, hsa-miR-1-3p, hsa-miR-497-5p, hsa-miR-31-5p, hsa-miR-27b-3p, hsa-miR-148b-3p, hsa-miR-192-5p, hsa-miR-204-5p, hsa-let-7f-5p, hsa-miR-31-3p, hsa-miR-302c-3p, hsa-miR-744-5p, hsa-miR-10a-5p, hsa-miR-21-5p,
hsa-mir-491, hsa-miR-326, hsa-miR-186-5p, hsa-miR-483-5p, hsa-miR-331-3p, hsa-miR-15a-5p, hsa-miR-216a-5p, hsa-miR-30c-5p, hsa-miR-29c-3p, hsa-miR-203a-3p, hsa-miR-199a-3p, hsa-miR-296-5p, hsa-miR-339-5p, hsa-let-7c-5p, hsa-miR-504-5p, hsa-miR-625-5p, hsa-miR-28-5p, hsa-miR-744-3p, hsa-miR-93-3p, hsa-miR-769-5p, hsa-miR-146a-5p, hsa-let-7e-5p, hsa-miR-199b-5p, hsa-miR-503-5p, hsa-miR-155-5p,
hsa-miR-373-3p, hsa-miR-133a-3p, hsa-mir-31, hsa-miR-183-5p, hsa-miR-143-3p, hsa-miR-106b-3p, hsa-miR-20b-5p, hsa-miR-29a-3p, hsa-miR-122-5p, hsa-miR-221-3p, hsa-miR-320c, hsa-let-7b-5p, hsa-miR-1229-3p, hsa-miR-429, hsa-miR-877-5p, hsa-miR-144-3p, hsa-miR-17-5p, hsa-miR-877-3p, hsa-let-7a-5p, hsa-miR-1260b, hsa-miR-140-3p, hsa-miR-99a-5p, hsa-miR-7-5p, hsa-miR-26b-5p, hsa-miR-338-3p,
hsa-miR-16-1-3p, hsa-let-7b, hsa-miR-222-3p, hsa-miR-92b-3p, hsa-miR-137-3p, hsa-miR-30b-5p, hsa-miR-337-3p, hsa-miR-34a-5p, hsa-miR-196a-5p, hsa-miR-320a-3p, hsa-miR-223-3p, hsa-miR-449a, hsa-miR-206, hsa-miR-103a-3p, hsa-miR-302a-3p, hsa-miR-181b-5p, hsa-miR-146b-5p, hsa-miR-433-3p, hsa-miR-217-5p, hsa-miR-365a-3p, hsa-miR-23b-3p, hsa-miR-132-3p, hsa-miR-128-3p, hsa-miR-27a-3p, hsa-miR-181d-5p,
hsa-miR-29b-3p, hsa-miR-296-3p, hsa-miR-34b-3p, hsa-miR-125a-5p, hsa-miR-335-5p, hsa-miR-124-3p, hsa-miR-194-5p, hsa-miR-30a-5p, hsa-miR-520b-3p, hsa-miR-99b-5p, hsa-miR-100-5p, hsa-miR-559, hsa-miR-424-5p, hsa-miR-152-3p, hsa-miR-149-5p, hsa-miR-92a-3p, hsa-miR-26a-5p, hsa-miR-130a-3p, hsa-miR-151a-3p, hsa-miR-205-5p, hsa-miR-652-3p, hsa-miR-149-3p, hsa-miR-33a-5p, hsa-miR-18b-5p, hsa-miR-148a-3p,
hsa-miR-145-5p, hsa-miR-375-3p, hsa-miR-141-3p, hsa-miR-378a-3p, hsa-miR-24-3p, hsa-miR-193b-3p
